pellagra
Homo sapiens, Harmonizome dataset DISEASES Text-mining Gene-Disease Association Evidence Scores

Set type: disease
Association: gene-disease associations from automated text-mining of biomedical literature
Measurement: association by text-mining

Genes (45):
KYNU, TDO2, SLC6A19, HAAO, NAPRT, HCAR2, QPRT, TIMELESS, SLC1A5, CSN1S1, TXNDC9, NNMT, SLC6A20, SRP72, SLC5A1, GAPDH, BCS1L, IDO1, DECR1, BLMH, KMO, GNMT, NDUFA1, FLAD1, ACE2,
FHL1, TYROBP, PTGER4, TKT, TFG, HSPB1, WARS1, PARP1, SIRT1, PTGES, MCM8, CD38, DDC, CRYAB, ALB, NAMPT, CBLIF, ACHE, FLNA, FASN
